Organism: Rattus norvegicus
Source: miEAA, GO Annotations mature

microRNAs (1):
- rno-miR-27a-3p

microRNA set: positive regulation of osteoblast differentiation (GO:0045669)
